Gene list: Nevus, Blue
Species: Homo sapiens
Database: Enrichr library DisGeNET
Set type: genes associated with a disease
Resource: https://www.disgenet.org

Genes (10):
- BRAF (B-Raf proto-oncogene, serine/threonine kinase)
- CCND1 (cyclin D1)
- CYSLTR2 (cysteinyl leukotriene receptor 2)
- GNA11 (G protein subunit alpha 11)
- GNAQ (G protein subunit alpha q)
- HRAS (HRas proto-oncogene, GTPase)
- KIT (KIT proto-oncogene, receptor tyrosine kinase)
- NRAS (NRAS proto-oncogene, GTPase)
- PCNA (proliferating cell nuclear antigen)
- RREB1 (ras responsive element binding protein 1)
